Organism: Homo sapiens
Source: Harmonizome dataset InterPro Predicted Protein Domain Annotations
Set type: protein domain
Association: protein-protein domain associations by sequence similarity to domain signatures
Measurement: association by computational motif search

Genes (40):
AADAT, ABAT, ACCS, ACCSL, AGXT, AGXT2, ALAS1, ALAS2, CSAD, CTH, DDC, ETNPPL, GAD1, GAD2, GADL1, GCAT, GLDC, GOT1, GOT2, GPT, GPT2, HDC, KYAT1, KYAT3, KYNU,
LOC102724985, MOCOS, NFS1, OAT, PHYKPL, PSAT1, SCLY, SEPSECS, SGPL1, SHMT1, SHMT2, SPTLC1, SPTLC2, SPTLC3, TAT

Set: Pyridoxal phosphate-dependent transferase, major region, subdomain 1
Link: https://www.ebi.ac.uk/interpro/entry/IPR015421
